Organism: Xenopus tropicalis
Source: Alliance of Genome Resources disease annotations
Evidence codes: IEA electronic annotation

Associated genes (9):
- agpat2 (1-acylglycerol-3-phosphate O-acyltransferase 2): implicated via orthology, IEA based on AGPAT2 (Hsa)
- atp6v0d1 (ATPase, H+ transporting, lysosomal 38kDa, V0 subunit d1): implicated via orthology, IEA based on Atp6v0d1 (Mmu)
- bscl2: implicated via orthology, IEA based on BSCL2 (Hsa), seip-1 (Cel)
- ebf1 (EBF family member 1): implicated via orthology, IEA based on Ebf1 (Mmu)
- lmna (lamin A/C): implicated via orthology, IEA based on LMNA (Hsa)
- lpin1 (lipin 1): implicated via orthology, IEA based on Lpin1 (Mmu)
- mipep (mitochondrial intermediate peptidase): implicated via orthology, IEA based on Mipep (Mmu)
- pparg (peroxisome proliferator activated receptor gamma): implicated via orthology, IEA based on PPARG (Hsa)
- srebf1 (sterol regulatory element binding transcription factor 1): implicated via orthology, IEA based on SREBF1 (Hsa)

Further genes annotated to more specific terms (21):
pcyt1a psmb4 psmb7.2 psmb8 notch3 lmnb1 cav1 plin1 cidec zmpste24 adra2a tyrobp lmnb3 lipe psmb5 lmnb2 psmg2 plaat4 psmb11 cavin1 pomp

Disease: lipodystrophy
A connective tissue disease that is characterized by marked reduction, absence, and/or the redistribution of adipose tissue.
Identifier: DOID:811
Synonyms: lipodystrophies
Parent terms: is a lipid metabolism disorder; is a connective tissue disease; is a Metabolic Skin Diseases
Child terms with annotated genes: proteasome-associated autoinflammatory syndrome (7); complete generalized lipodystrophy (7); partial lipodystrophy (13); mandibuloacral dysplasia type A lipodystrophy (1); mandibuloacral dysplasia type B lipodystrophy (1); lipoatrophic diabetes mellitus (1); Polycystic Lipomembranous Osteodysplasia with Sclerosing Leukoencephaly (1)
